# Mammalia

Organism: Rattus norvegicus
Source: miEAA, MirGeneDB node family precursor

microRNAs (2):
- rno-mir-186
- rno-mir-873
